microRNA set: cell growth involved in cardiac muscle cell development (GO:0061049)
Species: Homo sapiens
Database: miEAA, GO Annotations mature

microRNAs (4):
hsa-miR-199a-5p, hsa-miR-23a-3p, hsa-miR-195-5p, hsa-miR-24-3p
